Organism: Homo sapiens
Source: Probes & Drugs

Targets (4):
- CSNK1D (casein kinase 1 delta): inhibitor; biochemical pActivity 7.23
- GSK3B (glycogen synthase kinase 3 beta): biochemical pActivity 4.27
- CSNK1G2 (casein kinase 1 gamma 2): inhibitor; biochemical pActivity 8.52; cellular pActivity 6.27
- CSNK1A1 (casein kinase 1 alpha 1): inhibitor; biochemical pActivity 6.35

Compound: PMID24900428C14
